GO term: prenyltransferase activity
Species: Caenorhabditis elegans
Database: Gene Ontology annotations
Description: Catalysis of the transfer of a prenyl group from one compound (donor) to another (acceptor).
Identifier: GO:0004659
Parent terms: is a transferase activity, transferring alkyl or aryl (other than methyl) groups
Child terms with annotated genes: protein prenyltransferase activity (4); 4-hydroxybenzoate polyprenyltransferase activity (1); protoheme IX farnesyltransferase activity (1); prenyl diphosphate synthase activity (4)
Aspect: molecular function
Evidence codes: IBA biological aspect of ancestor; IEA electronic annotation

Genes annotated directly (1):
- coq-1 (All trans-polyprenyl-diphosphate synthase PDSS1): enables, IEA; IBA

Genes annotated directly: enables, IEA (4):
- coq-2 (4-hydroxybenzoate polyprenyltransferase, mitochondrial)
- fnta-1 (Protein farnesyltransferase/geranylgeranyltransferase type-1 subunit alpha)
- M57.2 (Geranylgeranyl transferase type-2 subunit alpha;Protein geranylgeranyltransferase type II)
- fdps-1 (Farnesyl pyrophosphate synthase)

Further genes annotated to more specific terms (5):
cox-10 F37B12.3 fntb-1 ggtb-1 T01G1.4
